# PAS complex

Organism: Homo sapiens
Source: Harmonizome dataset GO Cellular Component Annotations 2023
Set type: cellular component
Association: gene-cellular component associations from curated gene annotations
Measurement: association by literature curation

A class III phosphatidylinositol 3-kinase complex that contains a phosphatidylinositol-3-phosphate 5-kinase subunit (Fab1p in yeast; PIKfyve in mammals), a kinase activator, and a phosphatase, and may also contain additional proteins; it is involved in regulating the synthesis and turnover of phosphatidylinositol 3,5-bisphosphate. In mammals the complex is composed of PIKFYVE, FIG4 and VAC14. In yeast it is composed of Atg18p, Fig4p, Fab1p, Vac14p and Vac7p. (Gene Ontology, GO_0070772)

Genes (1):
VAC14

Link: http://amigo.geneontology.org/amigo/term/GO:0070772
